# molybdopterin adenylyltransferase activity

Organism: Canis lupus familiaris
Source: Gene Ontology annotations
Aspect: molecular function
Evidence codes: IEA electronic annotation

Catalysis of the reaction ATP + molybdopterin = diphosphate + adenylyl-molybdopterin.

Genes annotated directly (1):
- GPHN (gephyrin): enables, IEA

Identifier: GO:0061598
Parent terms: is a adenylyltransferase activity
